# cellular response to growth factor stimulus

Organism: Danio rerio
Source: ZFIN single-gene phenotypes, by affected structure or process
Aspect: biological process

Any process that results in a change in state or activity of a cell (in terms of movement, secretion, enzyme production, gene expression, etc.) as a result of a growth factor stimulus.

Genes whose perturbation gives this phenotype (1):
- dll4 (delta like canonical Notch ligand 4): (increased occurrence) hu4624Tg + MO4-dll4 ZDB-PUB-091120-46

Further genes annotated to more specific terms (22):
acsl4a, bmp2b, bmp6, bmpr1bb, bmpr2a, cnpy1, coasy, eaf1, eaf2, fgf8a, ldb2a, ltbp3, marcksb, nup62l, pink1, pnpla6, smad4a, smoc2, snw1, tbx16, ugdh, zdhhc16a

Identifier: GO:0071363
Parent terms: is a response to growth factor; is a cellular response to endogenous stimulus
Child terms with annotated genes: cellular response to vascular endothelial growth factor stimulus (1); cellular response to fibroblast growth factor stimulus (5); cellular response to transforming growth factor beta stimulus (3); cellular response to BMP stimulus (13)
